Factor: FOXP2 (forkhead box P2)
Organism: Homo sapiens
Source: GTRD 20.06 (part 1 of 2)
Method: at least one ChIP-seq meta-cluster of the factor in the promoter, -1000 to +100 bp from the transcription start site

Bound genes (3143):
AANAT, AATBC, ABCA13, ABCA5, ABCA9, ABCB9, ABCF1, ABHD12, ABHD14B, ABHD17A, ABHD3, ABHD4, ABI2, ABL1, ABTB1, AC004156.1, AC004470.1, AC005288.1, AC005696.1, AC005740.4, AC005779.2, AC005920.1, AC007029.1, AC007663.3, AC007834.1,
AC008735.2, AC009133.4, AC009560.1, AC010654.1, AC010907.2, AC010997.5, AC012615.1, AC015813.4, AC016027.1, AC016257.1, AC016773.1, AC019257.2, AC020900.1, AC021016.3, AC022098.4, AC022113.1, AC022182.1, AC022364.1, AC023906.3, AC027031.2, AC064836.3, AC068724.1, AC069185.1, AC073046.1, AC073655.2,
AC078846.1, AC078850.2, AC079305.1, AC079305.3, AC084871.1, AC087289.2, AC087749.2, AC087752.3, AC092807.2, AC092807.3, AC093512.1, AC093843.1, AC096736.1, AC098934.4, AC099509.2, AC099541.1, AC100778.3, AC100810.3, AC100835.1, AC106028.2, AC110285.6, AC111170.1, AC112721.2, AC114956.3, AC116036.2,
AC117498.1, AC120024.1, AC120498.9, AC128687.2, AC129510.2, AC134349.1, AC134682.1, AC138207.4, AC138466.1, AC138932.5, AC145285.3, AC145285.6, AC211476.2, AC243585.2, ACACA, ACAP3, ACD, ACOT7, ACP5, ACSF3, ACSL1, ACSL3, ACSS2, ACTB, ACTL6B,
ACTN4, ACTR3B, ACVR2B, ACVRL1, ACY1, ACYP2, ADAM28, ADAMTS1, ADAMTS10, ADAMTS16, ADAMTS6, ADAMTSL5, ADAP1, ADARB2, ADARB2-AS1, ADCY9, ADD1, ADD3-AS1, ADGRA3, ADGRG1, ADGRG3, ADHFE1, ADIPOR1, ADNP, ADRM1,
AF111167.1, AF181450.1, AFAP1, AFF1, AFG3L1P, AFG3L2, AGAP1, AGAP3, AGL, AGO1, AGRN, AGTPBP1, AHNAK, AHSA2P, AIDA, AJ003147.1, AK3, AK5, AK7, AKAP7, AKAP9, AKIRIN1, AKR1B1, AKR7A2, AKT1S1,
AKT2, AL020996.1, AL031705.1, AL031848.2, AL033381.2, AL049597.2, AL049796.1, AL121748.1, AL121761.1, AL136301.1, AL137009.1, AL137060.3, AL138762.1, AL138995.1, AL139035.1, AL161729.1, AL161937.1, AL162386.2, AL162497.1, AL353651.1, AL353771.1, AL357033.3, AL357673.2, AL358613.2, AL359710.1,
AL359711.2, AL449423.1, AL450468.2, AL512380.2, AL513211.1, AL513320.1, AL590302.1, AL590787.1, AL591845.1, AL596094.1, AL645608.8, AL645941.3, ALAD, ALDH1L2, ALDOA, ALG1, ALG10B, ALKAL2, ALX1, AMDHD2, AMIGO2, AMPD2, AMPD3, ANAPC4, ANGEL1,
ANK1, ANKAR, ANKLE2, ANKRD11, ANKRD13B, ANKRD13D, ANKRD37, ANKRD40, ANKRD44, ANKRD50, ANKS6, ANKZF1, ANP32A, ANTXR2, AOPEP, AP000894.4, AP000936.1, AP001025.1, AP001046.1, AP001178.1, AP001363.2, AP001412.1, AP002478.2, AP003119.3, AP003174.1,
AP003419.2, AP006621.1, AP1G2, AP1S1, AP1S3, AP2A1, AP2A2, AP2M1, AP3B2, AP4E1, AP4M1, AP5B1, APOBEC3B, APOL2, APOLD1, APP, APPL2, ARAP1, ARAP3, ARF4, ARFGEF1, ARFGEF1-DT, ARHGAP10, ARHGAP26, ARHGAP27P1-BPTFP1-KPNA2P3,
ARHGAP29, ARHGAP31-AS1, ARHGAP4, ARHGAP45, ARHGDIB, ARHGEF1, ARHGEF12, ARHGEF15, ARHGEF4, ARHGEF4-AS1, ARHGEF6, ARID2, ARID4A, ARID5A, ARID5B, ARIH1, ARK2N, ARL2BP, ARL3, ARL8A, ARMC10, ARMC7, ARMH3, ARMH4, ARPC4,
ARPC4-TTLL3, ARPC5L, ARRB1, ARRDC3, ARRDC3-AS1, ARSA, ART4, ARV1, ASAH2B, ASAP1, ASB1, ASB16, ASB8, ASPHD2, ASPNAT, ASPSCR1, ASXL1, ASXL3, ATAD2, ATF1, ATF3, ATG101, ATG13, ATG14, ATG16L1,
ATG3, ATG9A, ATIC, ATL1, ATMIN, ATP11B, ATP13A2, ATP13A3, ATP13A4, ATP1B3, ATP2A2, ATP2C1, ATP5MFP1, ATP6AP2, ATP6V0C, ATP6V1B1-AS1, ATP6V1E2, ATRN, ATXN1, ATXN2L, ATXN7L3, AUH, AUTS2, AXIN1, AXL,
AZGP1P2, AZI2, B3GALT6, B3GALT9, B3GAT3, B3GLCT, B4GALT5, B4GALT7, BAALC, BAG1, BAG3, BAG5, BAHCC1, BAIAP2, BAIAP2-DT, BAIAP2L2, BAIAP3, BARD1, BATF3, BAZ2A, BBC3, BBLN, BBOF1, BBS7, BBS7-DT,
BCAN-AS2, BCAP31, BCAR1, BCAR3, BCAS3, BCAT2, BCKDK, BCL10, BCL2, BCL2L11, BCL6, BCL7A, BCR, BCRP8, BDNF, BEND3, BFSP1, BHLHE40, BHLHE41, BICRAL, BIK, BIRC6, BIRC7, BLOC1S3, BMP1,
BMP8B, BMPR2, BMS1, BMS1P4, BMS1P4-AGAP5, BNC2, BNIP2, BNIP3L, BOD1, BOP1, BORCS5, BPIFC, BRCA1, BRCA2, BRD10, BRD2, BRD3, BRD3OS, BRD4, BRD7, BRF1, BRI3BP, BRINP2, BRMS1L, BROX,
BTBD19, BTBD6, BTF3L4, BTG1, BTNL12P, BZW1, BZW1-AS1, C11orf24, C11orf68, C12orf57, C16orf86, C18orf32, C19orf47, C19orf73, C1GALT1, C1orf122, C1orf52, C1QL4, C1QTNF6, C2CD2L, C2CD4C, C2orf42, C3orf62, C3orf80, C4orf36,
C4orf51, C5AR2, C6orf52, C8orf82, C9, C9orf163, CA11, CAB39, CABIN1, CACNA2D2, CACNB2, CACUL1, CALCOCO2, CALM1, CALML4, CAMKK1, CAMLG, CAPNS1, CARD10, CARD8, CARHSP1, CARHSP1-DT, CARM1, CARMIL2, CARS1,
CARS2, CASC3, CASD1, CASKIN2, CASP2, CASP9, CAST, CASTOR3P, CASZ1, CATSPER2P1, CAVIN3, CBFA2T2, CBFB, CBLL1, CBLN3, CBX2, CBX4, CBX8, CCDC107, CCDC110, CCDC12, CCDC14, CCDC157, CCDC159, CCDC186,
CCDC192, CCDC28A, CCDC28A-AS1, CCDC33, CCDC33-AS1, CCDC40, CCDC43, CCDC59, CCDC7, CCDC77, CCDC8, CCDC85C, CCDC86, CCDC9, CCDC91, CCDC92, CCM2, CCN1, CCN2, CCND3, CCNDBP1, CCNE1, CCNH, CCNI, CCNL1,
CCPG1, CCR10, CCZ1, CCZ1B, CD151, CD164, CD248, CD276, CD2AP, CD47, CD55, CD63, CD63-AS1, CD81, CD99L2, CDC16, CDC25B, CDC25C, CDC37L1, CDC37L1-DT, CDC40, CDC42EP4, CDC42EP5, CDCA4, CDH4,
CDHR2, CDIPT, CDIPTOSP, CDK10, CDK13, CDK17, CDK2AP1, CDK5, CDK9, CDKL1, CDKL3, CDKN2A, CDKN2B-AS1, CDYL2, CEBPB-AS1, CEBPG, CECR3, CELF1, CEMP1, CEND1, CENPB, CENPBD1P, CENPC, CEP112, CEP135,
CEP164, CEP57, CEPT1, CERK, CEROX1, CERS4, CFAP54, CFAP90, CFAP96, CFAP97, CFAP99, CFDP1, CGRRF1, CHAMP1, CHD7, CHD9, CHIC2, CHMP2B, CHMP5, CHPF, CHRNA2, CHRNB2, CHST10, CHSY3, CHTOP,
CIC, CILP2, CIMAP1C, CIPC, CIRBP, CIRSR, CITED2, CKAP4, CLASP2, CLBA1, CLCN7, CLDND1, CLDND1-AS1, CLGN, CLIC4, CLINT1, CLIP1, CLIP2, CLK3, CLMB, CLN8, CLP1, CLPX, CLSPN, CLSTN1,
CLTB, CLUH, CLYBL, CMTM2, CMTM3, CMTM7, CNDP2, CNGA4, CNIH3, CNNM3, CNOT12, CNOT2, CNOT8, CNOT9, CNPPD1, COA8, COG1, COL20A1, COL27A1, COL6A2, COMMD6, COMMD8, COPA, COPS3, COPS7A,
COQ8A, COTL1, COX15, COX19, COX7A2L, COXFA4, CP, CPEB2, CPEB2-DT, CPLX1, CPNE8, CPSF2, CPSF6, CRACR2B, CRBN, CRCP, CREB3L4, CREB5, CREBL2, CREBRF, CRIP3, CRIPT, CRTAP, CRTC2, CSDE1,
CSF1, CSGALNACT2, CSGALNACT2-DT, CSNK1G2, CSNK2B, CSRP2, CTBP1, CTBP1-DT, CTBP2, CTDSP1, CTDSP2, CTNNA1, CTNNA3, CTNNB1, CTSL, CTU2, CUEDC1, CUL3, CUL4A, CUTC, CWF19L2, CXXC4, CXXC5, CYB561, CYBA,
CYC1, CYGB, CYP2E1, CYP2R1, CYP2S1, CYRIB, CZIB, CZIB-DT, DAB2, DAB2IP, DACH1, DAG1, DAGLB, DAZAP2, DBF4, DBNL, DCAF5, DCAKD, DCBLD1, DCLK1, DCPH1, DCUN1D2, DCUN1D5, DDHD1, DDHD1-DT,
DDIT4, DDN, DDX20, DDX31, DDX3X, DDX51, DDX54, DDX59-AS1, DDX6, DEDD, DEF8, DEK, DENND2A, DENND2B, DENND4B, DENND5B, DENND5B-AS1, DENND6A, DENND6A-DT, DEPDC7, DEPP1, DEPTOR, DESI1, DGAT1, DGCR6L,
DGCR8, DGKD, DGLUCY, DHFR2, DHODH, DHRS12, DHRS13, DHTKD1, DHX15, DHX30, DHX40, DIAPH1, DIDO1, DIP2B, DIP2C-AS1, DIPK1B, DIS3, DISC1, DIXDC1, DKFZP434A062, DLC1, DLEU2, DLGAP4, DLGAP4-AS1, DLX4,
DMGDH, DNAAF9, DNAH6, DNAJB14, DNAJB2, DNAJB6, DNAJC17, DNAJC6, DNAL4, DNM1, DNPEP, DNPEP-AS1, DOCK4, DOCK6, DOCK7, DOCK7-DT, DOK1, DOK4, DPAGT1, DPYSL3, DRAM2, DRAP1, DRC4, DRG2, DSCC1,
DSTN, DTNA, DUS1L, DUSP10, DUSP11, DUSP16, DUSP4, DUSP6, DUT, DYNC1I1, E2F1, E2F2, E2F3, E2F5, EAPP, ECI2, ECI2-DT, ECT2, EEA1, EEF1A1P23, EEF1AKMT2, EEF1B2, EEIG2, EEPD1, EFCAB14,
EFCAB7, EFHC1, EFNA1, EFNA5, EFNB2, EGLN2, EGLN3, EGR2, EGR4, EIF2AK3-DT, EIF2B3, EIF2D, EIF4A2, EIF5B, ELF2, ELK3, ELK4, ELOVL6, ELP2, EME2, EML2, EML3, ENC1, ENDOD1, ENKD1,
ENKUR, ENO3, ENOSF1, ENSG00000004866, ENSG00000111671, ENSG00000115239, ENSG00000120709, ENSG00000124224, ENSG00000139323, ENSG00000149557, ENSG00000151327, ENSG00000158169, ENSG00000159216, ENSG00000163602, ENSG00000170919, ENSG00000176124, ENSG00000176700, ENSG00000177337, ENSG00000178882, ENSG00000181222, ENSG00000186448, ENSG00000198106, ENSG00000198948, ENSG00000202360, ENSG00000203497,
ENSG00000204055, ENSG00000213160, ENSG00000213888, ENSG00000214826, ENSG00000215154, ENSG00000217801, ENSG00000223349, ENSG00000223653, ENSG00000223734, ENSG00000225039, ENSG00000225205, ENSG00000225446, ENSG00000225511, ENSG00000225979, ENSG00000226200, ENSG00000226386, ENSG00000226440, ENSG00000226819, ENSG00000226964, ENSG00000227438, ENSG00000227589, ENSG00000227671, ENSG00000227799, ENSG00000228274, ENSG00000228288,
ENSG00000228327, ENSG00000228393, ENSG00000228685, ENSG00000228801, ENSG00000228839, ENSG00000228917, ENSG00000229388, ENSG00000229931, ENSG00000230061, ENSG00000230201, ENSG00000230258, ENSG00000230385, ENSG00000230641, ENSG00000231160, ENSG00000231170, ENSG00000231584, ENSG00000231840, ENSG00000231856, ENSG00000231920, ENSG00000232455, ENSG00000232504, ENSG00000232912, ENSG00000233058, ENSG00000233099, ENSG00000233225,
ENSG00000233509, ENSG00000233639, ENSG00000233806, ENSG00000233825, ENSG00000234076, ENSG00000234323, ENSG00000234690, ENSG00000235189, ENSG00000236200, ENSG00000236858, ENSG00000237004, ENSG00000237017, ENSG00000237590, ENSG00000237797, ENSG00000237945, ENSG00000238123, ENSG00000240063, ENSG00000240216, ENSG00000241907, ENSG00000242444, ENSG00000243479, ENSG00000244286, ENSG00000244879, ENSG00000245261, ENSG00000245904,
ENSG00000248884, ENSG00000249679, ENSG00000249846, ENSG00000250622, ENSG00000251151, ENSG00000251161, ENSG00000253543, ENSG00000253669, ENSG00000253771, ENSG00000253981, ENSG00000254333, ENSG00000254635, ENSG00000254791, ENSG00000255254, ENSG00000255992, ENSG00000256028, ENSG00000256030, ENSG00000256073, ENSG00000256083, ENSG00000256500, ENSG00000256632, ENSG00000256742, ENSG00000256825, ENSG00000256837, ENSG00000256969,
ENSG00000257327, ENSG00000257839, ENSG00000257878, ENSG00000258048, ENSG00000258285, ENSG00000258404, ENSG00000258503, ENSG00000258539, ENSG00000258677, ENSG00000258748, ENSG00000258924, ENSG00000259066, ENSG00000259164, ENSG00000259347, ENSG00000259354, ENSG00000259424, ENSG00000259687, ENSG00000259717, ENSG00000259753, ENSG00000259784, ENSG00000259826, ENSG00000259943, ENSG00000260213, ENSG00000260493, ENSG00000260565,
ENSG00000260742, ENSG00000260806, ENSG00000261202, ENSG00000261227, ENSG00000261348, ENSG00000261423, ENSG00000261553, ENSG00000261575, ENSG00000262097, ENSG00000262481, ENSG00000263020, ENSG00000263620, ENSG00000263627, ENSG00000264300, ENSG00000264538, ENSG00000266013, ENSG00000267002, ENSG00000267174, ENSG00000267282, ENSG00000267340, ENSG00000267519, ENSG00000267598, ENSG00000267642, ENSG00000267986, ENSG00000268157,
ENSG00000270562, ENSG00000270607, ENSG00000270761, ENSG00000271361, ENSG00000271857, ENSG00000271888, ENSG00000271938, ENSG00000272081, ENSG00000272086, ENSG00000272146, ENSG00000272172, ENSG00000272459, ENSG00000272562, ENSG00000272645, ENSG00000272657, ENSG00000272677, ENSG00000272853, ENSG00000272869, ENSG00000272894, ENSG00000272916, ENSG00000273004, ENSG00000273049, ENSG00000273179, ENSG00000273270, ENSG00000273345,
ENSG00000273596, ENSG00000273654, ENSG00000273674, ENSG00000274086, ENSG00000274322, ENSG00000274760, ENSG00000274874, ENSG00000275161, ENSG00000275294, ENSG00000275613, ENSG00000277602, ENSG00000277653, ENSG00000277757, ENSG00000277830, ENSG00000278050, ENSG00000278144, ENSG00000278952, ENSG00000279048, ENSG00000279114, ENSG00000279161, ENSG00000279180, ENSG00000279283, ENSG00000279306, ENSG00000279320, ENSG00000279340,
ENSG00000279407, ENSG00000279491, ENSG00000279504, ENSG00000279601, ENSG00000279613, ENSG00000279879, ENSG00000280040, ENSG00000280139, ENSG00000280161, ENSG00000280194, ENSG00000280734, ENSG00000280890, ENSG00000281613, ENSG00000281676, ENSG00000283138, ENSG00000283224, ENSG00000283515, ENSG00000283563, ENSG00000283635, ENSG00000283663, ENTPD5, EP400, EPB41, EPB41L5, EPC2,
EPCAM, EPHA2, EPN1, EPOR, EPS8L2, ERBB3, ERGIC1, ERI2, ERLEC1, ERLN, ERO1A, ERO1B, ERVH48-1, ETHE1, ETV1, ETV4, ETV5, EVA1B, EXO1, EXOC4, EXOSC2, EXOSC7, EXT1, EXTL2, EXTL3,
EYA1, EYA3, EZH1, EZR, F8, FAAP100, FAAP20, FABP5P3, FADS1, FAM110B, FAM114A1, FAM117B, FAM131B-AS2, FAM133B, FAM13A, FAM171A1, FAM193B, FAM222A, FAM241A, FAM3C, FAM50A, FAM76B, FAM86C2P, FAM86FP, FAM86HP,
FAM8A1, FAR1, FAR2P3, FARP1, FASTKD3, FASTKD5, FBRS, FBXL13, FBXL14, FBXL20, FBXL4, FBXL7, FBXO21, FBXO24, FBXO31, FBXO32, FBXO7, FBXW2, FCGR2A, FCHSD2, FCMR, FDFT1, FDX1, FEM1C, FENDRR,
FERMT2, FES, FGD1, FGF9, FGFR1, FGFR4, FHAD1, FHIP1A, FHIP1A-DT, FHIP1B, FHIP2A, FHL3, FIBP, FIGNL1, FIZ1, FKBP1A, FKBP2, FKBP4, FLJ13224, FLNB, FLT4, FLVCR2, FLYWCH1, FMNL3, FMR1,
FMR1-AS1, FNBP4, FNDC3A, FNIP2, FOS, FOSL1, FOXJ2, FOXJ3, FOXK1, FOXN3, FOXN3-AS1, FOXO1, FOXO3, FOXP1, FOXP2, FPR1, FRAT2, FRS3, FSCN1, FST, FTH1, FUNDC2, FUZ, FXYD1, FXYD5,
FYCO1, FYRD1, FZR1, G6PC3, GAA, GAB2, GABARAPL1, GABBR1, GADD45A, GADD45B, GAK, GALE, GALK1, GALNS, GAMT, GAPDH, GARNL3, GARRE1, GAS1, GAS2L1, GAS7, GATA2, GATA3, GATA3-AS1, GATAD2A,
GATAD2B, GBA1, GBA2, GBX2, GCC2-AS1, GCFC2, GCLC, GCLM, GDF15, GDI2, GEMIN8, GET4, GFER, GFI1B, GFM1, GFOD3P, GFPT1, GFPT2, GGACT, GGCX, GGN, GGNBP2, GINS3, GIPC3, GIT1,
GK, GLIS2-AS1, GLRB, GLRX2, GLT8D1, GLT8D2, GLTP, GLUD1P3, GLYR1, GMDS, GMDS-DT, GMEB1, GMFG, GNA12, GNA13, GNAI1, GNAI2, GNAQ, GNB1, GNB1-DT, GNB2, GNE, GNG11, GNG12-AS1, GNG2,
GNG5, GNPTG, GOLGA1, GOLGA5, GOLPH3, GOSR1, GPANK1, GPAT4, GPCPD1, GPR108, GPR137C, GPR146, GPR157, GPR180, GPR19, GPR3, GPRC5A, GPS1, GPSM1, GPSM3, GPT2, GPX1, GRAMD4, GRB7, GRHPR,
GRIN2C, GRK2, GRK4, GRK5, GRK6, GRM4, GTF2A1, GTF2A1-AS1, GTF2B, GTF2IRD1, GTF3C4, GUSB, GUSBP2, H3-3A, H3-3B, H6PD, HACD1, HADH, HAL, HARBI1, HAUS8, HBP1, HCFC1, HCFC2, HCG27,
HCP5, HDAC5, HDAC7, HDLBP, HECW2, HERC1, HERC3, HERC5, HERPUD1, HES6, HIBADH, HIC1, HID1-AS1, HIF1A, HIP1, HIPK1, HIPK1-AS1, HIRA, HIRIP3, HIVEP3, HLCS, HLCS-AS1, HLX, HLX-AS1, HM13,
HMBS, HMGA2, HMGA2-AS1, HMGB1, HMGB2, HMGN2, HMOX1, HMX3, HNRNPD, HNRNPF, HNRNPM, HNRNPU, HOMER3, HOXC10, HOXD8, HP1BP3, HPCAL1, HPN, HPS1, HPS3, HS1BP3, HS6ST1, HSD11B1, HSD17B10, HSF1,
HSF2BP, HSP90AA1, HSP90AB1, HSPA8, HSPD1, HSPE1, HSPE1-MOB4, HSPG2, HTATSF1, HYOU1, IARS2, ID3, IDH1, IDH1-AS1, IDH3G, IFI16, IFIT5, IFNGR2, IFRD1, IFT140, IFT20, IFT57, IGF1R, IGF2, IGF2-AS,
IGF2BP3, IGSF3, IL12A-AS1, IL16, IL17RA, IL18R1, IL1R2, IMP4, IMPACT, IMPDH1, ING1, ING2, ING2-DT, ING3, INKA2, INO80E, INPPL1, INSR, INTS1, INTS6, INTS6-AS1, IP6K2, IPO8, IQGAP2, IQSEC1
